Experiment (factor, PMID, method, cell type, species): SOX9 25088423 CHIPCHIP EMBRYONICGONADS MOUSE
Species: Mus musculus (genes given as human orthologs)
Database: ChEA3, literature ChIP-seq library
Content: genes bound by the factor in one published ChIP-seq study

Putative targets (1698):
FBXO25, LEMD2, SLC22A8, TMEM140, TMEM82, PIK3R5, ALKBH7, NUCB1, IL22RA1, DUS3L, LZTR1, CDC42EP4, SLC35F1, INPP5E, JPH3, LTV1, CSNK1D, DTX4, EPHA6, MOSPD3, LRP12, NRTN, CAD, STX5, ARHGAP8,
BLVRB, BGN, CCDC38, TAS1R3, TNFAIP3, NDUFS1, AUP1, REXO2, KIF21B, TSPYL4, SPNS1, FNBP4, B3GNT3, BCL9L, DNM3, ABCC1, ZNF250, RNF170, SCX, DDAH1, CDH16, GPR119, CNOT8, SEC22C, HCFC1,
DICER1, FOSL1, PRDX3, MXRA8, KCNMB1, CIC, SLC6A3, FIS1, SSR4, TSSK2, TBXA2R, ITGA11, SLC3A1, KCNA6, DDR1, ACVRL1, PROKR1, TMEM80, GPRC5B, SOHLH2, RTP4, SNAPC4, CCT6A, SAPCD1, ENTPD2,
SLC30A9, SMAD4, PEX2, SRD5A2, YIPF3, HEXIM1, CLCN6, POPDC1, ATOH8, SCRN2, FBN2, KRT31, ZIC5, FZD5, CAST, WDR74, DGCR2, PCF11, DCTN1, CALM1, CMTM5, NDRG2, CSDC2, FASN, HOXA5,
ZBTB7B, ALDOA, CXCL2, PCDHA11, GNG2, CD163, DENND4B, ADCY7, MYL4, SMARCD2, PDLIM2, SGCD, HES5, ICAM1, ANXA6, PITX2, OSBPL10, AQP6, SAA1, SYT5, AVIL, NAGS, ESPN, PTPRR, THYN1,
HEY2, GPX4, KLK8, NKX2-3, ADAM15, GRIN3B, TMEM119, PYCR1, CYP1A2, NUDT8, CNTNAP2, CTTN, LRRC24, AGT, CKAP4, SESN3, MYBPH, H1-8, OPHN1, RSAD2, LTA, CCDC28B, RASAL1, WASF3, PELI3,
KREMEN2, VGLL2, FLT1, HOMER2, ELF4, KCNC3, TCF7, RCC2, RAB40B, GPBAR1, GOSR2, CBX5, SDAD1, EFS, CHRNA4, TUBAL3, MXD4, TRIOBP, PPP2CA, HSPA5, ILF3, JOSD2, PRPH, SLC2A12, CLTRN,
APOC4, PCDH18, PCOLCE, MYBPC3, HGFAC, BAG3, ATP1B4, SUSD2, PA2G4, SEC11C, PPP1R14B, RAB11FIP5, SAMD4A, CFTR, AMDHD2, NHLRC1, CCHCR1, MYBPHL, TIPE1, CHI3L1, DBNDD1, ARHGEF10L, KRTCAP2, ANKRD24, CSNK2B,
ARF4, PDE4A, MLX, PFKFB3, ADAMTS16, ECHDC2, PRPF39, KREMEN1, ADGRL4, CCDC102A, IER3, FXR2, KCTD5, SMG7, CCR6, FGF21, AK1, PDRG1, PLEKHA2, RAB33B, CDT1, GCHFR, ACTB, LYRM1, MAP3K2,
ARHGAP26, MAPK4, PALS1, LCN2, GRPEL2, NELL1, PI15, BCORL1, APOM, KCNK15, LXN, NUP62, PIGZ, ZBTB41, MED1, RHOQ, CTSL, PPT2, OTX1, CORO1B, THBS2, PTPRVP, SLC25A14, PAQR4, TPT1,
JAK3, SPAG5, CHRNB1, USP9X, ACVR1C, NRDC, ZFYVE21, RBL1, SLC6A6, NR1D1, GP9, HAPLN3, TEF, DUS1L, NSL1, MAPK8IP1, RPP40, ARHGAP10, THSD7B, HSF4, POU5F1, MRPS15, TMEM41A, RBL2, EFNA1,
MMP11, FGF1, CANT1, ANKRD10, GLI3, FOXF2, EPHB2, TSSK3, ADSS1, TAGLN2, GTSE1, RACGAP1, MEX3D, IGSF1, SIGIRR, CPLX3, MOGAT2, GPSM3, CACNB1, AQP11, DYNC2LI1, UBAC1, STOML3, ELMO2, KRT81,
HVCN1, SEZ6L2, TMEM79, SOAT1, GFPT2, KCNJ11, RNF128, MVP, DEF6, GZMM, PAICS, MFAP4, SLC39A3, TBX10, EFEMP2, HERPUD1, SIN3A, VCL, GALNT15, COMMD2, ZFP57, GPR35, MAPK8IP2, MCOLN2, MYOM1,
PCDH1, TOP2B, KCNH2, TBX1, MBIP, FZD8, FEZ2, CDH23, MLYCD, PSPN, FGD6, CLDN4, TEKT3, GNG7, CPNE7, HOMER3, PTGDS, NME4, SCTR, BRAP, RAB43, TPSG1, COL11A2, SOCS3, VWF,
DNAJC14, SLC16A3, CD72, SNTG2, GALR3, SRRM1, TNF, RUSC2, SOCS4, CRACR2B, FGFBP3, RHBDF1, NBL1, FUT7, ID2, PAX6, PDZD7, COL1A2, C1QL4, PDK2, PIGQ, LRRC20, CEP95, FOXJ1, SOD3,
TRPM2, OLFM1, RUNX1T1, STXBP6, HSPA12A, DPH5, CALCOCO1, EFNB3, BANP, STK10, NUDT18, GDF7, APEX1, ZDHHC9, SUPT16H, PODXL2, DHH, VPS13A, TRPV1, AARSD1, MMRN2, MGAT4B, HOXB2, BLCAP, DCSTAMP,
SENP5, SAP130, SND1, TMEFF2, SLBP, NFKBIE, ALG1, SLC25A34, PAQR8, ADGRG1, INPP5B, RNF141, NOL3, TSPAN2, VEGFB, COL2A1, PRKAG1, GK2, LRP5, TLX1, NFASC, CORO1A, PPIF, NCF4, TERF2IP,
ALX1, DNAJC4, PITPNA, EIF5B, CAPN9, SLC13A5, TMEM125, ABLIM3, SNAP29, VSTM2L, WFDC1, FLT3, RNPEPL1, MDK, IRX2, GPM6B, PJA2, HMGB1, KYAT1, CDK10, DAGLA, IL3RA, CD300LB, EMC4, CROCC,
SOX5, HES7, RBX1, TBX18, TMEM88, AKT2, TIAM1, BAD, SOX8, ARHGEF6, PXK, SYPL2, ST8SIA6, CLDN10, PGPEP1, PADI3, MCF2L, ATRN, ALLC, AGBL3, PPIL4, PI16, PSMD14, DLD, PLXNA3,
PIGM, PEX5, LMTK1, SCN5A, LTA4H, MRPL4, ACAN, GALNT18, CNOT6L, USPL1, GRIN2C, TWSG1, TBC1D14, PCYT1A, IKBKG, ZFYVE19, EIF4H, PLEK2, RPS6KB2, AMFR, ERBB3, TSPYL2, TMEM54, GGNBP1, SIPA1,
PTTG1IP, SLC12A5, PHOSPHO1, EFNA2, EPHX2, LHX8, KCNIP3, AFG3L1P, CHD9, RAB40C, IGSF21, RNMT, PGF, ZBTB39, SRC, MUCL3, ASB1, ATP8A2, NIPSNAP3A, NR2F2, FGF11, SLC35F4, TEX22, CCDC40, KY,
SH3BP2, HOXB1, ITM2A, SENP2, CAMK2D, ZDHHC16, PNMT, RMI1, KRT18, GRPEL1, DMAC2L, FBLN2, GC, LTBP3, EVL, CARS1, YWHAG, SGPL1, PIAS2, GJA3, NFATC1, INHA, NME6, TREX1, SDF2L1,
IZUMO1, POP7, ADGRE5, KCNK2, AFAP1L2, RBSN, HOXA9, ID1, PXYLP1, TACC2, DGKQ, MYADM, SYT14, LEP, MBNL3, PCCB, ASB16, C1QC, RDH11, RCOR1, TXNDC17, DAXX, MED12, EIF5A, CLDN19,
CLN3, FASTK, CDC42SE2, ARRDC4, OGG1, NTHL1, VANGL2, FAT4, RIMS1, MFSD11, MAP2K2, PNPLA2, RASGRP1, JMJD4, DOCK4, NF1, MDFI, AMIGO3, EFHD2, CPNE6, NHERF2, ZMIZ1, FTO, ADCY1, ACBD4,
SLC24A1, TBL2, FIGLA, HDAC5, SLC25A26, PLCH2, RREB1, CASP8, NUCLEOLIN, CTSW, SARDH, AP3B2, MACROH2A2, FBXO6, DMPK, ADAMTS10, TBCB, GPR146, RPAIN, GAB3, RGS20, PNPLA1, DCP1B, CYP2S1, CHGA,
KEAP1, TLE5, ACRBP, CEP85, MKX, GDAP1L1, KRT14, CPLX2, EPB41L1, IMPDH1, RFX1, DPYD, PXN, SYT2, GYPA, TMEM143, DUSP6, TRIM45, RASA4, HNF4A, AARS2, ELK1, GJB5, ASTN2, TRAFD1,
DNAJB3P, WFIKKN2, RPS11, NEUROG3, HIPK1, RYR1, FMN1, ANKZF1, TCF15, TRPT1, ABLIM1, WBP1, STBD1, AQP2, GALE, CTXN1, ISLR2, CAPN10, SUFU, ART4, MYBPC2, LCN9, NISCH, DOK7, PDCD2,
FGFR1, BSCL2, TBC1D24, PTMS, TRPC4, KLK9, PDLIM3, POU3F1, MAMDC2, BRD9, DPH2, NRIP3, IL10RA, NXNL1, OPRK1, SIRPA, ATP2B2, PNMA1, CXCR3, LAPTM4A, TAC1, NXPH4, TMEM135, ACYP2, RBP1,
MPG, DUSP28, SHKBP1, IQCC, LCN12, FSD2, MTARC2, AGTR1, ATP5F1E, AIFM3, SCG5, WEE1, ACAA2, NUDT1, TANGO6, PTF1A, RASIP1, TSPAN3, AHDC1, GTF3C1, IRX5, GDI2, RHBDL1, CNN2, LINGO1,
ARX, PDX1, PPP1R1B, FAF1, POLI, TNFRSF12A, SLC34A2, DSC2, CACNA1C, TMEM25, SDCCAG8, APOA4, GATAD2A, NT5DC3, NUP153, PADI6, RPL13A, GUCA2A, PITPNM3, AKAP1, PTP4A3, CD3D, SFT2D2, IL15RA, PPP1R12A,
UROC1, CFI, CDH15, ABR, UBL3, CANX, TRIM65, KIF9, LPIN1, DEDD2, SH3BP1, SNAP25, ZFYVE16, ECE1, SLC25A16, PPP1R1A, ERGIC2, HMOX1, IL2RG, NPR3, EPO, TSPAN32, ATF7, CNIH2, SRP14,
NCK1, NDRG1, PODNL1, NUP188, TSPYL3, SLC5A11, LRRC59, EMP3, OXCT1, GHITM, TIGD5, ASIC2, RAB27A, CLDN12, NXNL2, UBL5, PLXDC1, MEF2B, HRH3, NDUFB3, LDB1, ARHGAP6, TRAPPC3, NEBL, HRK,
TCF25, LIM2, ZCCHC8, SLC43A2, BRCC3, OTOP2, MEA1, LBP, AQP9, PPY, RNF126, MYL6, PDGFRB, GPR101, S100A16, PEF1, MSH5, TNNT1, CHAD, ZDHHC8, CFL2, PREPL, OGFR, LRP4, RAB4A,
SH3BGRL3, CRIP2, UBE2L6, SHD, TCF3, DUSP13B, ALDH3B1, RPRM, TRIM75, DAPL1, CCND2, FJX1, PGGT1B, LYZL6, BCAT1, GYS1, RPAP1, GLP1R, ISG20, SIX1, MERTK, PAX4, GRK1, TMC6, TIMM10B,
GNB3, SNAI3, RIPPLY3, DUSP12, IMPA2, IGSF11, WDR75, KISS1R, SERPING1, ADPRHL1, ARNT2, PDCD7, AANAT, MYEF2, PAWR, FOXA1, EGFR, CIMAP1C, NET1, MGAT1, SNX8, PDK4, SEC24B, TMEM38A, LIN7B,
ADGRG5, SH2B2, LDHAL6B, NCF1, MTHFSD, ARFGAP3, TSSC4, SPSB3, GPR137B, GJB4, SPHK2, CIB2, NUP50, SCNN1A, HARS2, TRIM3, OTP, SELENON, RHO, SH3BGRL2, RARG, DYRK2, LIPE, PTPRU, RING1,
GALNT9, CNNM4, RINT1, WNT2B, SLC19A2, RUNDC3B, CERS4, FOXL1, KDR, DNAAF19, CDK2AP2, IGFBP5, ANKRD6, IFNA2, MRPS9, NR1H3, MIF4GD, MAPK8IP3, PPP1CA, LSS, CLIC3, ORAI1, YBX3, EPB41L5, CNOT9,
CCN2, POLD4, FBXW5, KLRG1, SMC1A, CCDC59, TRIM25, PANK1, PUS7, KMT5C, NABP2, ALK, GPR20, PPP1R14C, PDGFB, NUP43, ANGPT4, UNC93B1, SF3B5, GATA6, NT5E, FANCB, DAP3, C1QA, TGFBI,
IK, TSC22D4, MEGF10, USH1C, ADRA2C, NXF1, RHOT2, KCNK9, DPP6, TSPAN6, ATP4B, SKIC8, PAK3, ASPNAT, ICAM5, FBP1, FBXO2, SBSN, ETNK2, CAPG, CLSTN3, SULF2, RIN1, CLDN23, TRIP6,
TBKBP1, UCKL1, PNOC, SERPINE2, NUP98, DECR2, PPP1R3F, PTPA, YJU2, HDAC11, CEP55, PERP, YRDC, TRIM69, CTDSP1, RAB3A, TNFRSF25, NAPRT, VPS25, TACR1, ODAD1, FOXE1, NDUFS4, NIP7, BLOC1S6,
TRIM17, GOLT1A, PCNX2, BAIAP2, ABLIM2, QRFP, MCM2, NEFM, ATP1A3, TERF1, ARRDC1, COASY, CHRNG, SDK2, SURF2, NSMCE3, FOXA3, FKBP3, TMEM26, HS1BP3, RAB18, CMTM8, CAPN5, BLOC1S1, FANCG,
ACTRT2, TBL3, VILL, MATN2, PCP2, ELF3, SPOCK3, MRPS34, PBX2, PLS3, RNF123, SESN2, ACOX3, SLC7A2, ISCU, CD99L2, NIPA1, SMOX, ANAPC2, SIX6, LEFTY1, DSG2, DAP, EHF, MTA3,
CRTC1, PHKA2, HSPB8, PKN3, RHOJ, SMNDC1, B3GNT2, PNKD, PHF19, PTGFRN, CELSR2, ARIH1, ASIC4, CDKN1C, KIF3C, MAP2K7, TMEM127, SCN3B, SHOC2, RHOT1, ATP7A, ELL3, CLDN15, UBE2H, WNK4,
LDLR, OTOS, COL12A1, RELB, ARC, CRYGC, TOP1MT, SSTR5, BTBD10, MYO7A, DGKB, CMKLR1, MECR, ESR2, PCGF6, CSTB, NAGPA, STUB1, VAMP5, ASB3, NUDT16L1, RPS6KA1, RRAD, SLC29A2, MAN2C1,
SPIN4, CRELD2, CSRP2, POLR2B, CCDC9, GRINA, GPR139, SRGN, AP1S2, FOXH1, NSMF, CTDSP2, EXT2, FOXL2, MAT2A, EPHA4, CAV2, ICAM4, ICE2, STK11, IL17B, TNNI1, NAA38, CLEC14A, SLC35H1,
GNAZ, SLC22A7, ESRRA, PLCXD1, ODC1, HSPB6, PLEKHF2, FOXP2, TM7SF2, NCOR2, ACOT11, OPTC, MAOB, SOX15, TIMM13, CAMK2A, PTPRE, BMP4, NPY4R, COL13A1, EGFL7, PLEKHA6, GRWD1, MANEA, DPAGT1,
RPUSD1, GSS, PFN3, OSM, TSC22D3, HCFC1R1, TCP11, LONP1, PTGFR, RNF150, BAHCC1, GPD1, PTRH1, SLC44A4, AQP7, THBD, IL25, CEP83, IGFALS, ZFP82, RALY, FOXN2, XPO6, AK3, NRK,
RRP1, LCMT1, PIGB, REPIN1, PFKFB2, PCK2, XAB2, CACNG1, CUL4A, SYNC, SEMA3B, NOL9, RAPSN, SLC31A1, KCND2, TNFAIP2, ST6GALNAC3, CPT2, SLC1A5, CTH, CRELD1, CACNB3, FBXO36, MRGPRE, KRABD3,
EHHADH, COL5A3, LCP2, AZI2, RCN3, MAGEE2, G3BP1, PGBD5, RAMP2, PSMD5, TNNI2, CD248, SUMF1, U2AF2, LSP1, ATP6V0B, HPN, ST8SIA3, ERCC8, SPEG, RNF207, GALK2, SPHK1, PTGES2, DLGAP1,
MFAP2, KLHL26, RASSF7, GNAL, UBB, CIAO3, HOXC4, NDUFC1, BNIP3, SC5D, PCDH7, MAP3K3, ZC3H3, OSBP2, TRHDE, EXOC7, ELAVL4, WDSUB1, GALNT10, WDR91, SLC37A3, GLT6D1, VKORC1L1, PACSIN1, SETD5,
SIVA1, ASPH, SLC30A1, CREB3L3, CYP11B2, MPPED1, ZFP36L2, GNG13, CYP27B1, MTRF1L, MEF2A, DYNC1LI1, AP4S1, IDI1, TTYH3, MRPS14, KCNK12, MPC1, LCK, RANGAP1, GMDS, ABTB3, DDX20, RELL2, DNMT1,
SYNCRIP, IL18BP, RCCD1, EIF2AK2, HOXA6, COX19, PTPRCAP, SLC24A2, WDR45B, SEMA6B, SH2B1, INTS11, PHKG2, BRMS1, ATG2A, GGTA1P, KIF2A, CAPN1, TMEM106C, PITPNM1, MIDN, RCOR3, SOX6, PRKAB1, HAND1,
FXYD6, ABCD1, NIF3L1, TXLNA, FSTL4, TAF6L, TAF9, DPM3, AVPR2, LRRC40, COMP, CENPT, DCXR, MAF, TUBB2A, UBL4B, CLN6, CARD14, SLC2A1, GPR132, TMEM161B, RFFL, TCAP, SKI, AMOTL2,
POU2F3, BBX, BARD1, PKP3, TMCO1, ISCA1, PDLIM4, THBS3, FGF20, CACNA2D4, SLC26A11, COPZ2, IGFBP4, SEC61A1, P4HA2, RDH5, KRT79, PNCK, SNX19, GRK3, WTIP, BNC2, PPARA, KCND1, GATA1,
ADAMTSL2, GAL, MCPH1, AP4M1, CDC73, DIRAS1, CDCA5, SLC33A2, BNIP3L, PISD, LSAMP, RPL7A, ANKRD39, TMEM175, KLHL5, WT1, RAI14, RABGAP1L, APOC3, NFIL3, OTUB2, TSR1, PRKAG3, CD5, SPG21,
BIRC3, MYL6B, NUDT19, TLE6, SVEP1, NSUN2, CTSD, DHX9, TRAPPC2L, SLC4A4, GPSM1, PRKDC, PPP1R10, COL24A1, SLC8A2, PADI1, MYH7, WWC1, ASIC3, HSD11B2, NELFE, NCLN, RPS6KA3, SLC25A39, WIF1,
SLC16A8, CTDSPL, FCGRT, TH, NPY2R, SSH2, GOT1, ACAD11, FBXL8, PRSS23, PTPRT, BNIP1, DIO1, FKBP2, AATF, TSPAN11, VLDLR, TTC5, CLDN8, MND1, TBC1D15, MICALL2, DKK2, TIGD3, TCF20,
CYP26B1, CYP1A1, P2RY4, SUMO3, AIFM2, LIF, CRIP1, MEX3A, ADAMTS20, NUDCD2, TALDO1, STX12, SLCO5A1, PPP1R15B, VSX2, FOXI1, KRT17, DBP, NARF, MAFK, SP8, DMWD, SEBOX, SERF2, SPSB4,
NDFIP2, ZBTB9, RAB27B, PAPOLG, TYRO3, ENPP7, JAKMIP1, PLSCR2, SLC6A9, TACC3, KCNA1, TMEM154, CPNE4, CADM4, SLC16A11, TLR2, PKP1, TMED10, SORCS3, GSK3B, BAMBI, ASPHD2, FOXC1, PFN1, KCNJ5,
ADAM2, NAT14, TOR1A, PCMT1, DGKZ, UNC13A, DLL4, CTSK, ARHGAP45, DMRTC2, KHDRBS3, SPAG7, BMP7, DPT, GPR108, RPS6KA2, GRIN2A, EPHX1, NAP1L4, MYO5A, MIPEP, WDR24, NKRF, NGLY1, SLC22A20P,
PLSCR3, ECHS1, VGF, TRIM14, WDR72, SULT4A1, SH3PXD2B, CHRNA7, NUTF2, F10, KCNH3, TEAD3, GPR158, SYT1, ZSWIM1, CYCS, NECTIN1, GPC4, LSR, CLDN11, SPARC, SLC25A10, PDXK, SOX7, LRRC27,
VPS33B, STIM1, F12, SIT1, PSMA6, GRID2IP, NCAPH2, LCORL, THRSP, SLC12A6, UPK1A, EPHB4, MTA2, LRTM2, IFIT1, DAB2IP, NPLOC4, SYT8, NEU3, DNAJB8, IRAK4, CSNK1E, UBN1, HSPA4, TNFRSF13C,
CPEB2, HMGN2, SLIT1, ADAMTS2, FBXL15, RAB5B, KCNG4, DCTN5, ACTN1, MIXL1, TPBG, EID3, CTTNBP2NL, EXOSC9, CARF, ATP6V1G2, SLC6A19, TPSB2, EML3, APOC2, CUTA, LRRC45, PRKCI, HSD3B7, UBE2Z,
SEMA6A, PDK3, TMEM9, OTUD5, COL14A1, CYP1B1, CYBA, GLRX3, ACHE, CYFIP2, ARPC5, DCUN1D1, NLRP3, CST3, LGR5, DNAJC12, TAC4, PANK4, WNT2, CAPN6, CRYBB3, CHUK, PPP2R5B, PLPP7, GMPPB,
STX17, HMGA1, ZBTB48, COL4A3, FXYD4, TRPA1, ECEL1, BPI, CHRM4, FOXP3, OS9, CRABP2, FANCD2, HSD17B8, DLX5, BCOR, D2HGDH, CRYAB, ITM2C, OLR1, EEF2K, SNX12, SLC6A1, CDKN2B, GRHPR,
FOXD2, POLR1E, PTGIS, MRPL37, BRD2, PALM, MUC5B, DLGAP4, COPS7A, CIRBP, GABRD, XPR1, CTSF, RLN1, LCN10, SLC6A4, SMARCC1, MOSPD1, ADCYAP1R1, RHOF, PDHA1, TSPAN10, CCNF, KRT222, GALNT14,
MORF4L1, CADM2, LY6G5B, BSND, CERT1, CUEDC2, SELENOW, RPS6KL1, UBA52, B4GALNT3, SLC29A1, PTGER2, RIMS3, TMEM176A, CCND1, XKR8, DNASE1L2, ZFYVE27, DMTF1, SYNJ2, NOL10, DNPEP, KIF5A, WNT7B, TPD52L2,
TMUB1, KIRREL2, SLC22A12, XYLT1, P2RY6, GSK3A, B4GALT2, ST8SIA4, EMID1, PRKCD, MCCC2, ATP9B, MBD6, FGFR3, POLE2, TGFA, NDRG4, PSMC3IP, ARHGAP27, CENPH, RSPRY1, CD7, FGF13
